Organism: Homo sapiens
Source: DisGeNET, all sources
Class: Disease or Syndrome

Score below 0.1, mostly text-mined (14):
- CALCA (calcitonin related polypeptide alpha)
- S100A12 (S100 calcium binding protein A12)
- ADCYAP1R1 (ADCYAP receptor type I)
- KLF6 (KLF transcription factor 6)
- DUSP2 (dual specificity phosphatase 2)
- IAPP (islet amyloid polypeptide)
- CCL4 (C-C motif chemokine ligand 4)
- PSMG1 (proteasome assembly chaperone 1)
- ADIPOQ (adiponectin, C1Q and collagen domain containing)
- CCL4L2 (C-C motif chemokine ligand 4 like 2)
- CLOCK (clock circadian regulator)
- TRAF3IP2 (TRAF3 interacting protein 2)
- PRRT2 (proline rich transmembrane protein 2)
- CCL4L1 (C-C motif chemokine ligand 4 like 1)

Disease: Headache Disorders
UMLS: C0393735
